# proton-transporting V-type ATPase, V0 domain (GO:0033179)

Organism: Mus musculus
Source: miEAA, GO Annotations indirect mature

microRNAs (1):
mmu-miR-124-3p
